Organism: Homo sapiens
Source: ChEA3 tissue library, hematopoietic
Content: genes co-expressed with the factor in samples of this tissue

Co-expressed genes (300):
COL7A1, ITGA3, STC1, COL6A3, ADRA1B, TERT, RP11-492O8.1, MTND1P33, OR2M1P, EPHA2, KRT8P13, FOXC2, SPEG, LCE1F, FJX1, DPYSL3, ABLIM3, RP11-397E7.2, TNS2, IRS1, CDH20, DCBLD2, NPAS2, WLS, COL13A1,
SOX9, STX1A, LCE1B, KPRP, MT2A, OR2M5, LOXL1, GLI3, OSMR, LAMC1, GPR39, ITGA2, AMOTL2, DKK3, UCN2, SH3PXD2B, NIBAN2, LAMB1, CIDEC, PRRX2, FHOD3, TNC, MMP14, TMTC1, CEP170B,
APOC3, TWIST2, C10orf62, PCOLCE, COL16A1, SERINC2, RP11-100G15.7, LCE1E, CLDN22, GPR37, COL6A1, PAMR1, CA12, FIBIN, SRPX, MET, WNT5A, FN1, ZBTB45P2, HTRA1, ATOH8, SEMA3F, COL6A2, CD276, SNAI2,
VN1R12P, RP11-750I4.2, PYGB, TUBB3, WDR27, GLIS1, ZP3RP, ISM1, NT5E, AC009237.16, FKBP10, COL4A6, PAPPA, LCE1C, TEX13B, SMOC1, SLIT2, SEPTIN10, GNA11, BNC2, MAGEC2, MXRA8, CTB-60B18.15, VASN, CACNA1S,
SDR42E1P1, IRX2-DT, LGALS9B, ITGB5, EGFR, ADGRF4, TFPI2, OR10J6P, LAMA1, PTPN14, B4GALT4, FOXQ1, IGF2BP3, RP11-144A16.5, MMP2, RAB3B, SNED1, SERPINE2, MYO10, MATN3, TRNP1, CLMP, PLXNA2, MYRIP, STC2,
KIF1C, RP11-740C1.2, LCE1D, ANGPTL4, SIX2, PKNOX2, AKR1B1, NQO1, IQCJ-SCHIP1, MRGPRF, MRPS14, FREM2, EFS, SCNN1A, ZNF462, KCNMA1, TPBG, SBK1, PERP, MEIS2, JAKMIP2, GJC1, PROK1, ABCA8, COLEC12,
ERRFI1, FZD8, P3H3, RND3, MCAM, SHC1, CAVIN3, CGNL1, FBN2, DLG5, BMPR1A, PITX2, RP11-1094M14.7, SSC5D, DNER, LIMK1, PCBP4, CPAMD8, ZNF500, RP11-395E19.4, LTBP3, EMILIN1, TENM3, RP11-586D19.1, RP1-52J10.9,
AHNAK2, RP11-45H22.2, ELOVL7, LIN28A, TLCD2, RP11-760D2.10, RP11-93H12.3, ANGPTL2, SORBS2, IGFBP6, SYDE1, P3H2, PTPRU, CLDN34, KIRREL1, DMWD, TDRD7, IFNWP2, SNPH, DAG1, LAMA4, EPS8, ST13P21, AGRN, TFAP2A,
RGMB, HRCT1, TPM2, ANTXR1, TMEM158, BCAR3, NTNG1, RBMS2, TMEM100, HAS1, LCE2C, SPRY4, CHPF, KRT18P25, FLRT3, EHD2, NCKAP1, FBXL7, KRT16P5, OTUD7B, SULT2A1, RP11-411G2.1, RP11-481L19.2, FBLIM1, KRT8,
NOS1, CLDN11, TNFRSF12A, TACC2, SMTN, LRP1, WWTR1, TPRKBP2, DSC3, DSP, HSPE1P21, CARD10, THSD4, ADGRF1, TEAD1, NANOG, SOWAHC, B3GNT9, SSTR2, BCL9L, SERPINE1, FAT1, USP17L8, NPFFR1, SAA2-SAA4,
RP11-235P11.1, NRP1, NLRP3P1, IFI6, SLC1A1, PCDHB1, LAMA3, LARP6, TSPAN31, EVC, PODXL, CAV1, ZNF532, CD151, HAMP, GGTLC4P, S1PR3, GJA1, C3, PLXNA3, CDH3, CCBE1, PDPN, ITPRIPL2, ARPIN,
FBXO27, SH2D3A, GIPC1, DSEL, SLC16A4, OR7E93P, ADAM9, TNS4, FSTL1, CNOT12, PLPP2, KIAA1549L, MEDAG, LYPD6, RP11-163O19.3, IFNE, TSLIG2, PLEKHG5, GABRA3, SLCO2A1, GTF2IRD1, PTPRG, TMEM59L, SFRP1, MRPS16P3

Transcription factor: HMGA2 (high mobility group AT-hook 2)
